NR2F6 (nuclear receptor subfamily 2 group F member 6) (part 2 of 2)
Homo sapiens, UniBind robust binding sites

Method: ChIP-seq peaks with a well-placed motif match, within 1000 bases of a transcription start site; from most of the collection's experiments

Genes with a site, most supported first, continued:
CYP2S1, AC011510.1, RN7SL34P, TGFB1, TMEM91, AC011462.2, CEACAM21, AC243960.1, CD79A, DEDD2, GSK3A, ENSG00000279539, ERF, ENSG00000268643, ENSG00000213904, PHLDB3, ZNF576, IRGQ, SRRM5, ZNF230, ZNF230-DT, ZNF180, ENSG00000236807, LOC124900431, TOMM40,
ENSG00000267282, APOC1, AC005757.1, NKPD1, ERCC1, EML2, ENSG00000279407, ENSG00000267395, ENSG00000268434, SYMPK, FOXA3, IGFL2, LOC93429, IGFL2-AS1, NPAS1, MIR3190, MIR3191, LOC124904731, CCDC9, AC008532.1, EHD2, TPRX2, SULT2A1, ELSPBP1, AC011466.3,
ZNF114, SYNGR4, TMEM143, LMTK3, AC008403.3, AC022154.1, SPHK2, DBP, LOC105372432, HSD17B14, PLEKHA4, TULP2, CGB2, TRPM4, CD37, ENSG00000268157, DKKL1, SNORD32A, RCN3, PRMT1, PNKP, POLD1, ENSG00000142539, ACP4, KLK13,
SIGLEC17P, CEACAM18, ENSG00000269580, SPACA6, MIRLET7E, MIR99B, MIR125A, SPACA6-AS1, FPR1, ZNF649, ZNF616, ZNF808, ZNF888, AC092070.1, MYADM, ENSG00000228323, CACNG7, NDUFA3, OSCAR, PRPF31, TFPT, ENSG00000186152, NCR1, NLRP7, GP6,
PPP1R12C, AC010327.8, TNNI3, KMT5C, AC020922.4, ISOC2, SBK3, ZNF784, CCDC106, U2AF2, ZNF787, ENSG00000279794, ZSCAN5A, ZSCAN5A-AS1, ZNF460-AS1, ZNF551, ENSG00000269026, ZNF417, ENSG00000269476, ZNF274, ZNF544, ENSG00000283515, ZNF584, ENSG00000232098, ZNF446,
AC012313.7, UBE2M, ENSG00000267858, ENSG00000269032, ENSG00000233684, EIPR1, AC108488.1, RNASEH1, RNASEH1-DT, ENSG00000286905, COLEC11, ENSG00000236008, ID2, ID2-AS1, ATP6V1C2, DDX1, RN7SKP168, LAPTM4A, ENSG00000223734, ENSG00000235497, MFSD2B, ADCY3, DNAJC27, DNAJC27-AS1, DNMT3A,
HADHA, HADHB, SELENOI, ADGRF3, CIB4, ZNF513, NRBP1, SUPT7L, SLC4A1AP, BABAM2, RBKS, RNA5SP89, LCLAT1, SLC30A6, SLC30A6-DT, NDUFAF7, CEBPZ, ENSG00000290100, CDC42EP3, RMDN2, RNU6-951P, LINC02613, GALM, VDAC1P13, LRPPRC,
ENSG00000288707, PPM1B, ENSG00000273106, ENSG00000285542, EPAS1, LINC02583, LOC124906002, ENSG00000284608, ENSG00000239332, TTC7A, MSH6, FBXO11, LOC100506235, RTN4, RPS27A, CLHC1, PRORSD1P, CFAP36, VRK2, AC068193.1, RNA5SP95, PUS10, PEX13, SANBR, LOC100422418,
CCT4, B3GNT2, AC093159.1, AC092567.1, RPL27P6, VPS54, LOC124906140, SPRED2, RN7SL635P, VTRNA2-2P, CNRIP1, ANTXR1, AAK1, PCBP1, PCBP1-AS1, TIA1, TIMCC, AC022201.2, DYSF, EMX1, SMYD5, BOLA3, BOLA3-DT, MTHFD2, TLX2,
AUP1, HTRA2, LINC01293, CTNNA2, CAPG, SH2D6, AC062037.3, VAMP8, VAMP5, ST3GAL5, ENSG00000232504, IMMT, AC009309.1, MRPL35, MIR4435-1, ENSG00000288734, IGKC, FAHD2A, STARD7, TMEM127, CIAO1, KANSL3, TSGA10, LIPT1, ENSG00000273155,
PDCL3, IL33R, AC011593.1, LOC100631243, LOC105373525, TSLIG2, ENSG00000272994, AC018802.2, LINC02946, AC009505.1, GCC2, LIMS1, GCC2-AS1, NPHP1, MTLN, MIR4435-2, AC017002.6, ZC3H8, POLR1B, ENSG00000231747, PAX8-AS1, RALB, LINC01101, CLASP1, NIFK-AS1,
AC023347.1, ENSG00000290113, IWS1, SFT2D3, WDR33, HS6ST1, PTPN18, FAM168B, PLEKHB2, MED15P3, CCDC74A, ENSG00000230992, HNMT, QTMAN, LOC105373682, FMNL2, ARL6IP6, PRPF40A, ACVR1, PKP4, CCDC148, WDSUB1, LINC02478, TANK, ENSG00000224467,
PSMD14-DT, DHRS9, FASTKD1, METTL5, METAP1D, CDCA7, OLA1, LINC01305, ATP5MC3, LNPK, AGPS, NFE2L2, AGPS-DT, RNU5E-9P, OSBPL6, ENSG00000237298, CWC22, AC068196.1, ENSG00000224063, ENSG00000226553, CALCRL, ASNSD1, ASDURF, ENSG00000286165, AKAP19,
NEMP2, NEMP2-DT, GLS, RNU6-169P, LINC01825, HSPE1, HSPD1, HSPE1-MOB4, TYW5, MAIP1, NIF3L1, PPIL3, NDUFB3, HYCC2, CFLAR, BMPR2, NDUFS1, EEF1B2, FASTKD2, MDH1B, PLEKHM3, IDH1, PIKFYVE, LINC00607, TNS1,
PNKD, CTDSP1, USP37, CNOT9, NHEJ1, SPEG, GMPPA, AC053503.5, CHPF, TMEM198, STK11IP, LOC105373888, ENSG00000233751, ENSG00000234193, FAM124B, MIR4777, ENSG00000289018, EFHD1, DGKD, AC013726.1, SCLY, HDLBP, SEPTIN2, PDCD1, C20orf96,
NRSN2-AS1, SRXN1, SDCBP2, SDCBP2-AS1, SIRPG-AS1, ZNF343, ENSG00000256566, CDC25B, AP5S1, PANK2, ENSG00000229539, AL356414.1, LINC01433, AL121890.3, CDS2, PCNA, GPCPD1, CRLS1, MKKS, KIF16B, DSTN, CFAP61, CRNKL1, LINC00656, LINC03125,
AL035252.5, ENSG00000279322, PYGB, NANP, ZNF337-AS1, ENSG00000282870, LOC107985433, FRG1BP, HM13-AS1, MIR3193, ABALON, TTLL9, POFUT1, PLAGL2, AL121583.1, ASXL1, MAPRE1, NECAB3, AL121906.1, CHMP4B, ZNF341-AS1, ENSG00000236456, AHCY, ACSS2, MIR499A,
MIR499B, LOC124900460, EDEM2, C20orf173, SCAND1, AL035420.1, AL035420.3, TGIF2, TGIF2-RAB5IF, NDRG3, MROH8, RPN2, TTI1, RPRD1B, BPI, DHX35, ENSG00000261431, AL023803.3, ENSG00000288843, TOX2, HNF4A-AS1, HNF4A, PKIG, ENSG00000283142, LOC101929863,
ENSG00000243995, LOC105372630, AL021578.1, SDC4, EPPIN, WFDC10B, MIR3617, ACOT8, ZSWIM3, ZSWIM1, PLTP, ZNF335, SLC12A5, SLC12A5-AS1, ARFGEF2, STAU1, SLC9A8, SNAI1, LINC01270, ZFP64, PPIAP10, ENSG00000235415, BCAS1, PFDN4, AURKA,
CSTF1, RTF2, RAE1, PCK1, AL139349.1, MIR298, ATP5F1E, ENSG00000289837, LOC105372705, PSMA7, AL499627.2, AL357033.3, OGFR, OGFR-AS1, AL096828.1, BIRC7, AL121829.2, FNDC11, ARFRP1, ZGPAT, ENSG00000273154, TPD52L2, ENSG00000268858, RNU1-134P, UCKL1,
ZNF512B, SAMD10, C20orf204, OPRL1, LOC102724023, RNU6-954P, ANKRD20A11P, ENSG00000228600, ENSG00000226043, RWDD2B, KRTAP19-6, SCAF4, CFAP298-TCP10L, PAXBP1, EPCIP-AS1, GART, DONSON, ENSG00000249209, LOC124905013, SETD4, ENSG00000236677, ENSG00000226054, CLDN14-AS1, ENSG00000289221, AP000696.3,
VPS26C, AP001412.1, GET1, GET1-SH3BGR, LCA5L, SH3BGR, MIR6508, TFF1, AP001046.1, LINC01679, CSTB, AGPAT3, ENSG00000288593, TRAPPC10, GATD3, UBE2G2, ENSG00000236519, POFUT2, ENSG00000223768, ENSG00000288842, ENSG00000288885, C21orf58, DIP2A, ENSG00000289421, BCL2L13,
ATP6V1E1, LINC00528, BCRP7, ENSG00000283583, MRPL40, MIR3618, MIR1306, TRMT2A, RANBP1, ENSG00000188280, ENSG00000290950, RNY1P9, RN7SL812P, P2RX6, ENSG00000284130, GUSBP11, ENSG00000290440, CHCHD10, MMP11, HPS4, SRRD, TPST2, CCDC117, ZNRF3-AS1, KREMEN1,
RHBDD3, EWSR1, AP1B1, ENSG00000290778, NEFH, AC000035.1, NF2, ZMAT5, UQCR10, AC004882.3, ASCC2, MTMR3, MTFP1, SEC14L4, SEC14L6, ENSG00000225774, SMTN, AC005005.3, RNU6-1128P, DRG1, TOM1, AL008635.1, ENSG00000288777, MB, MYH9,
AL022313.2, TXN2, MFNG, PDXP-DT, TRIOBP, PLA2G6, KCNJ4, NPTXR, APOBEC3F, LOC107985563, APOBEC3H, AL031590.1, TNRC6B, ENSG00000261202, MRTFA, PHF5A, ACO2, SREBF2, MIR33A, NAGA, Z99716.2, TCF20, ENSG00000182057, LOC101927344, RRP7A,
PACSIN2, PARVB, AL008718.2, LOC730668, ENSG00000197182, CDPF1, ENSG00000289858, TBC1D22A, TRCR1, MIR3667HG, BX539320.1, PIM3, MIR6821, MOV10L1, MAPK11, SCO2, SYCE3, CHKB, CHKB-DT, ARSA, ENSG00000289244, ENSG00000251322, LOC124906209, EDEM1, AC026202.2,
AC026202.3, ENSG00000235338, MTMR14, CIDECP1, RPL13AP27, VGLL4, NUP210, ENSG00000238138, HDAC11, HDAC11-AS1, CHCHD4, TMEM43, CCDC174, NR2C2, FGD5-AS1, ENSG00000249786, BTD, ANKRD28, LINC00690, RAB5A, EFHB, ENSG00000236380, ZNF385D-AS1, TOP2B, MIR4442,
ENSG00000238225, AZI2, ZCWPW2, ENSG00000283563, RPL21P40, DYNC1LI1, ENSG00000235424, AC011816.2, GOLGA4, GOLGA4-AS1, ACAA1, ENSG00000284669, CSRNP1, SNORA6, AC099541.1, TRAK1, HIGD1A, ENSG00000280571, ZDHHC3, TMEM158, CCRL2, CCR5AS, CRIPTO, CCDC12, CDC25A,
ZNF589, CCDC51, TMA7, COL7A1, UQCRC1, ENSG00000228350, ARIH2, ARIH2OS, DALRD3, MIR425, NDUFAF3, MIR191, QARS1, CCDC71, KLHDC8B, RHOA, TCTA, ENSG00000290318, RNF123, MST1, HYAL1, HYAL2, IQCF5, PARP3, RRP9,
PCBP4, ABHD14B, ENSG00000272762, RPL29, TWF2-DT, TWF2, WDR82, PHF7, BAP1, SEMA3G, ITIH4, RFT1, TKT, DCP1A, ENSG00000174840, AC092418.2, CFAP20DC, ENSG00000243295, ENSG00000224479, PSMD6, SUCLG2, SUCLG2-DT, LMOD3, FOXP1, RN7SL271P,
UBE2Q2P9, LINC00877, EBLN2, ZNF717, GBE1, HTR1F, CGGBP1, C3orf38, NIT2, TOMM70, LNP1, ADGRG7, RPL24, ENSG00000244119, CEP97, NFKBIZ, PHLDB2, AC117509.1, GTPBP8, AC074044.1, NEPRO-AS1, ATP6V1A, NAA50, ZBTB20, AC026341.1,
ENSG00000288896, AC092468.1, B4GALT4, HCLS1, EAF2, IQCB1, MYLK, ENSG00000229048, TPRA1, MCM2, RNU6-823P, RPN1, RAB7A, ENSG00000242992, CIDECP2, CNBP, LOC105374101, LINC02014, MRPL3, LOC105374114, UBA5, ACAD11, BFSP2-AS1, ENSG00000243832, SLC35G2,
DBR1, PIK3CB, NMNAT3, SLC25A36, TPT1P3, TFDP2, PLS1, ENSG00000239641, CHST2, RNA5SP144, ENSG00000279320, PLSCR1, COMMD2, TSC22D2, AADACP1, MBNL1, MBNL1-AS1, P2RY1, LEKR1, LINC00881, ENSG00000289409, AC092944.3, C3orf80, IL12A-AS1, GOLIM4,
AC069243.1, MECOM, ENSG00000244039, SEC62, FHL1P1, GPR160, RNU6-348P, AC007953.1, LOC124906348, MCF2L2, ABCC5, AP2M1, MIR1224, ALG3, EEF1AKMT4, EEF1AKMT4-ECE2, FAM131A, LINC02052, DNAJB11, TBCCD1, ENSG00000197099, ENSG00000226652, EIF4A2, AC112907.3, ENSG00000223986,
ENSG00000229155, LINC02026, LOC102724877, ENSG00000289385, ENSG00000214145, ENSG00000231770, LOC107984010, LINC00885, ENSG00000289219, RNF168, MELTF, ENSG00000226435, ENSG00000291192, SLC49A3, PCGF3, SLC26A1, NSD2, NELFA, MXD4, CFAP99, ADD1, ENSG00000249673, HGFAC, PPP2R2C, MRFAP1L2,
LINC02482, TBC1D14, SH3TC1, ACOX3, TRMT44, WDR1, RAF1P1, LOC100422637, FGFBP2, QDPR, LAP3, PI4K2B, ZCCHC4, SMIM20, RBPJ, ENSG00000286212, LINC01258, WDR19, RNU7-11P, PDS5A, RHOH, AC095057.2, LINC02265, RBM47, NFXL1,
SLAIN2, SNORA26, TMEM165, SRD5A3-AS1, CLOCK, RNU6-652P, AASDH, ENSG00000269921, SPMAP2L, POLR2B, TMPRSS11F, RUFY3, DCK, COX18, EREG, AC096759.2, ENSG00000270244, CCNI, ENSG00000289496, LOC101928893, BMP2K, BMP2K-DT, SEC31A, THAP9, THAP9-AS1,
WDFY3, WDFY3-AS2, AFF1, C4orf36, RPL31P24, FAM13A, SMARCAD1, SMARCAD1-DT, EIF4E, RNU7-149P, MIR3684, ENSG00000250496, DNAJB14, ENSG00000224207, UBE2D3, ENSG00000246560, CXXC4-AS1, CXXC4, AC004069.1, HADH, CYP2U1-AS1, RPL34, RPL34-DT, PLA2G12A, GAR1,
LOC105377366, FAM241A, USP53, ENSG00000178636, CCNA2, TRPC3-AS1, AC133530.1, HSPA4L, MFSD8, ABHD18, PGRMC2, LOC101927259, JADE1, SLC7A11, NDUFC1, NAA15, MGST2, ELMOD2, TBC1D9-AS1, USP38, USP38-DT, GAB1, RPS2P20, SMARCA5, ENSG00000245112,
GYPA, RPS3A, SH3D19, AC097375.1, FBXW7, TMEM154, ARFIP1, TIGD4, TMEM131L, AC098679.1, ETFDH, C4orf46, AC074344.2, NAF1, CBR4, ENSG00000251445, CLCN3, ENSG00000198948, SAP30, SAP30-DT, AC116616.1, AC019193.2, WWC2, WWC2-AS2, WWC2-AS1,
AC107222.2, ENSG00000254233, SLED1, ACSL1, CYP4V2, FLJ38576, NDUFS6, MRPL36, LOC107986400, LOC105374629, ICE1, ICE1-DT, MARCHF6, MARCHF6-DT, ENSG00000244361, OTULIN, OTULIN-DT, PURPL, ENSG00000250984, RPL27P10, MTMR12, TARS1, ENSG00000249572, NADK2, LIFR,
LIFR-AS1, AIG1P1, AC008964.1, TTC33, C7, ENSG00000248668, AC034222.2, SELENOP, AC008875.3, ENSG00000249888, NNT, ENSG00000248092, MRPS30, MRPS30-DT, NDUFS4, ENSG00000249069, MCIDAS, ANKRD55, MIER3, IPO11, LRRC70, TRIM23, TRAPPC13, SHLD3, PIK3R1,
CENPH, ENSG00000280187, BDP1, MCCC2, MAP1B, ENSG00000285804, FCHO2, ENSG00000272081, ANKRA2, UTP15, ANKDD1B, S100Z, AC008581.1, JMY, LOC124901013, ZFYVE16, ENSG00000289317, DHFR, MSH3, AC026726.1, ATG10, ENSG00000248192, MIR4280, TMEM161B, TMEM161B-DT,
MEF2C, LUCAT1, ARRDC3-AS1, ENSG00000249175, RPL7P18, RFESD, AC008592.2, CAST, LNPEP, GIN1, PPIP5K2, PJA2, TSLP, STARD4, STARD4-AS1, YTHDC2, PGGT1B, AC008494.3, ARL14EPL, DMXL1, ENSG00000249494, HSD17B4, FAM170A, SNX24, GRAMD2B,
LMNB1, LMNB1-DT, MARCHF3, C5orf63, ENSG00000279446, HNRNPKP1, SLC27A6, HINT1, ACSL6, AC063976.1, SLC22A4, ENSG00000197536, ENSG00000283782, IRF1, TH2LCRR, SEPTIN8, AC004775.1, TCF7, PPP2CA, MIR3661, ENSG00000272772, XTBD1, LINC01843, JADE2, SEC24A,
SAR1B, C5orf24, TXNDC15, MACROH2A1, AC026691.1, PKD2L2, ENSG00000250159, BRD8, KIF20A, EGR1, ENSG00000289267, RPL7P19, CTNNA1, RN7SKP64, STING1, ENSG00000286403, CXXC5, CXXC5-AS1, AC008667.3, AC008667.4, ENSG00000254363, APBB3, SLC35A4, ENSG00000283155, TMCO6,
AC005753.1, AC005753.3, SPRY4, NR3C1, LARS1, MIR145, CSNK1A1, MIR378A, RPS14, SMIM3, RN7SKP232, MFAP3, FAM114A2, FAXDC2, RNF145, CCNG1, ENSG00000254186, MAT2B, DOCK2, LINC01366, ENSG00000288615, UBTD2, ENSG00000288737, AC110011.1, SNORA74B,
CPEB4, ENSG00000289085, CEP192P1, AC139493.2, FAF2, ENSG00000246334, PRR7, ENSG00000248996, FAM193B, ENSG00000272459, NHP2, ENSG00000289726, MAML1, LINC00847, HEIH, ENSG00000250900, AC008443.9, ENSG00000233937, EXOC2, ENSG00000271727, GMDS, GMDS-DT, WRNIP1, SERPINB1, MIR4645,
SERPINB9, SERPINB6, NQO2, NQO2-AS1, RIPK1, ENSG00000288840, PRP4K, AL138831.1, ECI2, ECI2-DT, AL136309.4, ENSG00000288860, BLOC1S5, BLOC1S5-TXNDC5, TFAP2A, LINC02522, ERVFRD-1, NEDD9, AL008729.2, GFOD1, SIRT5, NOL7, ENSG00000261071, ENSG00000286316, CD83,
ENSG00000285639, JARID2, ENSG00000232947, ENSG00000282024, ENSG00000289863, E2F3, MRS2, GMNN, SLC17A2, LINC02980, U91328.3, H3C5P, LOC101928743, BTN2A2, ENSG00000290055, PRSS16, CDCA7P1, H3C11, ZNF165, RPL13P, OR2U1P, OR10C1, ENSG00000229281, ENSG00000237042, RPP21,
HLA-E, PRR3, GNL1, ABCF1, ENSG00000290047, ATAT1, IER3, DDR1, VARS2, HCG27, AL662844.4, MICA-AS1, LINC01149, MICB, VWA7, VARS1, ENSG00000289637, SNORD48, SNHG32, SKIC2, NELFE, FKBPL, PRRT1, PPT2, PPT2-EGFL8,
LOC100507547, RNF5, MIR6833, SLC39A7, RXRB, HSD17B8, HCG25, ENSG00000289975, TAPBP, SYNGAP1, HMGA1, SMIM29-AS1, NUDT3, RPS10, RPS10-NUDT3, ILRUN-AS1, ILRUN, ZNF76, LOC124900228, AL033519.5, PNPLA1, TBC1D22B, TMEM217, TMEM217B, KIF6,
MOCS1, TUBBP9, PGC, FRS3, PRICKLE4, USP49, CCND3, TAF8, GUCA1A, ATP6V0CP3, MRPL2, KLC4, CUL9, DNPH1, ZNF318, ENSG00000287055, MRPS18A, AL157371.1, LINC02537, TMEM63B, MRPL14, SLC29A1, HSP90AB1, SLC35B2, SPATS1,
SUPT3H, CD2AP, ENSG00000270761, CRISP1, TRAM2-AS1, ENSG00000288014, GSTA4, RN7SK, CILK1, GCLC, ZNF451, BAG2, ENSG00000226803, ENSG00000227706, AL713998.4, LMBRD1, ENSG00000279289, ENSG00000290002, MTO1, EEF1A1, ENSG00000229862, SLC17A5, COX7A2, HMGN3, HMGN3-AS1,
LOC124900219, ENSG00000219702, LINC02542, IBTK, UBE3D, SNX14, MANEA, MANEA-DT, UFL1, ENSG00000233797, AL033379.1, PNISR, ENSG00000228506, CCNC, RPS3P5, ENSG00000284999, MTRES1, PDSS2, Z98742.1, AFG1L, ARMC2, TRAF3IP2, NT5DC1, LOC124901385, ENSG00000234117,
DCBLD1, ASF1A, MCM9, AL137009.1, TPD52L1, STX7, SLC18B1, AL355881.1, AL445190.1, AHI1, AHI1-DT, TNFAIP3, ENSG00000237499, ABRACL, VTA1, NMBR, FUCA2, PHACTR2, LTV1, EPM2A, AL023806.1, FBXO30, EPM2A-DT, SHPRH, STXBP5-AS1,
ENSG00000236591, LOC124901426, KATNA1, HSPA8P15, ENSG00000217372, FBXO5, AL080276.2, MTRF1L, ENSG00000218757, TFB1M, SYNJ2, AL360169.1, TMEM181, EZR, EZR-AS1, ENSG00000226032, WTAP, MRPL18, TCP1, AL031121.3, CEP43, Z94721.1, ENSG00000272980, Z94721.3, LINC01558,
AL135910.1, PHF10, AL354892.1, AL354892.2, FAM120B, PDGFA-DT, GET4, AC073957.1, ENSG00000225981, TTYH3, ENSG00000288792, AC072054.1, RBAK, RBAK-RBAKDN, TNRC18, ENSG00000290091, LINC02983, AIMP2, PMS2, RNU6-218P, AC004895.1, USP42, RAC1, ZDHHC4, ZNF316,
ENSG00000277327, C1GALT1, RPA3, UMAD1, ENSG00000283549, AC007128.2, NXPH1, COXFA4, AC007029.1, PHF14, SCIN, ARL4A, ENSG00000271253, CRPPA, ANKMY2, BZW2, ENSG00000280340, ITGB8, TOMM7, ENSG00000286703, SNHG26, NUP42, IGF2BP3, AC003093.1, ENSG00000288962,
FKBP14, MIR550A1, MIR550B1, KBTBD2, HERPUD2, HERPUD2-AS1, TRGV7, ENSG00000226212, TRG-AS1, CDK13, ENSG00000259826, NPC1L1, H2AZ2, FASTKD4, HUS1, UPP1, ENSG00000227233, SEC61G, SEC61G-DT, VOPP1, ENSG00000223475, MRPS17, NIPSNAP2, ZNF107, ENSG00000152926,
ENSG00000289108, CRCP, ENSG00000290090, KCTD7, ENSG00000284461, RPL31P38, TMEM248, MIR4650-1, PMS2P4, ENSG00000291153, MTCO1P25, NSUN5, BAZ1B, BCL7B, METTL27, ENSG00000279005, GTF2I, RCC1L, CCL26, RNU6-863P, ENSG00000289059, PTPN12, RSBN1L, APTR, AC005008.2,
SRI, AC003991.1, CFAP69, ENSG00000289836, CLDN12, ENSG00000273299, AKAP9, CDK6-AS1, CALCR, COL1A2-AS1, CASD1, PON3, ENSG00000290101, ENSG00000231170, DYNC1I1, SLC25A13, RNU6-532P, SEM1, BHLHA15, TECPR1, BRI3, SMURF1, KPNA7, ZNF789, ZSCAN25,
AC004522.4, COPS6, TRAPPC14, PMS2P1, ENSG00000272752, ENSG00000290682, NYAP1, AC092849.3, AGFG2, PCOLCE, POP7, TRIP6, MIR6875, ACHE, RN7SKP54, TRIM56, MOGAT3, PLOD3, ZNHIT1, MYL10, ENSG00000278586, FAM185A, AC105052.5, FBXL13, NFE4,
NAPEPLD, RNU6-1322P, ENSG00000280439, SYPL1, NAMPT, DUS4L, COG5, DUS4L-BCAP29, BCAP29, AC004839.2, PNPLA8, ENSG00000213050, ENSG00000004866, SND1, ENSG00000240790, IMPDH1, ENSG00000281490, GARIN1B, CALU, LOC105375501, AC084864.1, RPL27P11, EXOC4, CYREN, AC083862.2,
STRA8, ENSG00000271414, CREB3L2-AS1, ZC3HAV1, PARP12, MRPS33, GSTK1, ZYX, MIR6892, OR2Q1P, CUL1, RN7SL569P, ENSG00000286171, AC073140.2, ZNF786, ZNF767P, KRABD3, ZNF775, NOS3, PRKAG2, ENSG00000239911, AC074257.1, GALNT11, INSIG1, INSIG1-DT,
ENSG00000233038, ENSG00000223508, ENSG00000288985, CLN8, KBTBD11-OT1, LINC03021, AC018398.1, CLDN23, ENSG00000254367, ENSG00000254091, TDH, FDFT1, AC069185.1, CTSB, ENSG00000255144, FAM86B1, AC145124.1, LONRF1, DLC1, AC011586.1, PCM1, INTS10, XPO7, NPM2, DMTN,
SLC39A14, TNFRSF10A, TNFRSF10A-DT, ENTPD4, ENSG00000253390, ENSG00000289461, BNIP3L, TRIM35, ESCO2, RNU6-1276P, PBK, INTS9, HMBOX1, KIF13B, SARAF, AC044849.1, UBXN8, TTI2, SNORD13, AC124067.2, AC137579.1, ADGRA2, STAR, BAG4, LSM1,
AC087362.1, HTRA4, AC108863.2, ENSG00000254067, GPAT4, ENSG00000253133, NKX6-3, ENSG00000289921, KAT6A, THAP1, ENSG00000286837, ENSG00000224594, MRPL15, ENSG00000226098, CHCHD7, PLAG1, SDCBP, ENSG00000226301, YTHDF3, ENSG00000270673, PDE7A, ENSG00000272192, NCOA2, TRPA1, ELOC,
PEX2, ENSG00000288756, HEY1, LINC01607, LOC124902076, MRPS28, WWP1, WWP1-AS1, RMDN1, OSGIN2, TMEM64, LOC124906712, MTERF3, PTDSS1, MTDH, AP002982.2, OSR2, COX6C, AC105328.1, PABPC1, AP001330.1, ENSG00000250684, EBAG9, EBAG9UORF, TRPS1,
TAF2, AP005717.2, DSCC1, ENSG00000253819, DERL1, ZHX1, FBXO32, AC135166.1, NDUFB9, TATDN1, LINC00964, LOC105375743, ZNF572, CASC11, RNVU1-32, MIR1207, PVT1, MIR1208, CYRIB, PHF20L1, ZFAT, AC083843.2, ENSG00000289405, AC011676.4, LINC01300,
PTP4A3, ENSG00000271959, LY6S-AS1, GLI4, MINCR, GSDMD, ENSG00000181135, SACK1H, MIR4664, PLEC, EXOSC4, AC109322.1, ENSG00000290230, DGAT1, FBXL6, SLC52A2, ADCK5, CPSF1, AC233992.3, SLC33A2, ZNF251, RN7SL395P, ENSG00000224092, PLGRKT, CD274,
KDM4C, FREM1, AL512643.2, AL391834.2, IFT74, PLAA, B4GALT1, NFX1, UBE2R2, UBAP1, DNAJB5, DNAJB5-DT, AL355377.4, SPATA31G1, ATOSB, RUSC2, TLN1, GBA2, RGP1, TMEM8B, HINT2, ENSG00000215283, MELK, TOMM5, ENSG00000256966,
FRG1HP, ENSG00000276412, LINC01410, LOC124906869, FLJ43315, LOC124902333, ENSG00000289159, ABHD17B, C9orf85, CARNMT1, AL161447.2, ISCA1, ENSG00000287750, SPIN1, SECISBP2, ENSG00000289123, AUH, SPTLC1, IPPK, BICD2, PTPDC1, MIRLET7A1HG, FBP1, AL133477.3, NANS,
GALNT12, LOC124902229, SEC61B, ALG2, AL359710.1, RNF20, PGAP4, NIPSNAP3B, FKTN, FKTN-AS1, TXN, SUSD1, ENSG00000225513, INIP, FKBP15, SLC31A1, CDC26, ZNF618, TEX48, CDK5RAP2, PSMD5, CUTALP, GSN, AL513122.2, RBM18,
MRRF, ENSG00000226783, MIR181A2HG, GOLGA1, GAPVD1, ZBTB43, SH2D3C, MIR4672, ST6GALNAC6, PIP5KL1, AL360268.2, NAIF1, SLC25A25, DNM1, GOLGA2, SWI5, SLC27A4, TMSB4XP4, GLE1, SPTAN1, LOC101929270, ENDOG, SH3GLB2, CRAT, PTPA,
AL161785.2, LINC01503, LOC124900275, GPR107, ENSG00000289226, FUBP3, POMT1, SETX, CFAP77, GFI1B, SURF4, STKLD1, REXO4, RNU6ATAC, PPP1R26-AS1, MRPS2, PIERCE1, LOC101928525, ENSG00000238058, NACC2, LINC02846, NOTCH1, AGPAT2, LCN6, FBXW5,
C8G, ABCA2, MIR3621, TPRN, RNF208, EHMT1, ARRDC1-AS1, SLC25A6, AKAP17A, ARSL, ARSH, TBL1X, LIMK2P1, ENSG00000289959, TCEANC, GEMIN8, VEGFD, PIR, CA5BP1, SCML2, ENSG00000286724, SMS, PRDX4, SAT1, SAT1-DT,
LOC127933115, CXorf58, APOO, PCYT1B, TASL, GK, DMD, AL592164.1, BCOR, LINC03099, ENSG00000237206, AL023574.1, FUNDC1, KRABD4, CDK16, ENSG00000235636, ARAF, ENSG00000289890, CFP, ELK1, WDR13, ENSG00000279155, OTUD5, ENSG00000288908, CCDC120,
WDR45, ENSG00000288053, ENSG00000280116, ENSG00000289245, MAGIX, PRICKLE3, ENSG00000213856, ENSG00000270497, LINC01278, MIR223HG, IGBP1, CXorf65, ITGB1BP2, HDAC8, ENSG00000285547, ENSG00000226515, UPRT, APOOL, ZMAT1, NXF4, ENSG00000224471, ENSG00000226056, LL0XNC01-250H12.3, MORF4L2, ENSG00000231154,
SLC25A53, FAM199X, DNAAF6, NUP62CL, KRT18P49, PSMD10, ATG4A, ACSL4, ENSG00000289365, ENSG00000289870, WDR44, IL13RA1, RN7SL118P, SLC25A5, RNF113A, NDUFA1, TMEM255A, CUL4B, THOC2, XIAP, ENSG00000235189, ELF4, AIFM1, AL139234.1, ENOX2,
RAP2C, PABIR3, LINC02243, SAGE1, CT45A10, SLC9A6, FHL1, ARHGEF6, RNU6-972P, FGF13, EOLA1, CSAG1, MAGEA12, CSAG4, NSDHL, CETN2, LOC105373373, ZFP92, DUSP9, ABCD1, BCAP31, SRPK3, IDH3G, SSR4, L1CAM,
ARHGAP4, NAA10, DNASE1L1, TAFAZZIN, FAM3A, IKBKG, GAB3
